# cellular response to corticotropin-releasing hormone stimulus

Organism: Macaca mulatta
Source: Gene Ontology annotations
Aspect: biological process
Evidence codes: IBA biological aspect of ancestor; IEA electronic annotation; ISS sequence or structural similarity

Any process that results in a change in state or activity of a cell (in terms of movement, secretion, enzyme production, gene expression, etc.) as a result of a corticotropin-releasing hormone stimulus. Corticotropin-releasing hormone is a peptide hormone involved in the stress response.

Genes annotated directly (5):
- CRHR2 (corticotropin releasing hormone receptor 2): involved in, IEA
- NR4A2 (nuclear receptor subfamily 4 group A member 2): involved in, IBA; IEA
- NR4A1 (nuclear receptor subfamily 4 group A member 1): involved in, IEA; IBA
- CRHR1 (corticotropin releasing hormone receptor 1): involved in, IEA; ISS
- NR4A3 (nuclear receptor subfamily 4 group A member 3): involved in, IBA; IEA

Identifier: GO:0071376
Synonyms: cellular response to corticoliberin stimulus; cellular response to corticotropin-releasing factor stimulus; cellular response to CRF stimulus; cellular response to CRH stimulus
Parent terms: is a response to corticotropin-releasing hormone; is a cellular response to peptide hormone stimulus
